Facial hemangioma
Homo sapiens, DisGeNET, all sources

UMLS: C1861443
Class: Finding

Score 0.1 to 0.3 (9):
GNAQ GNA14 WASHC5 SETBP1 CCDC22 PACS1 RFT1 ASXL1 STAC3
